HOXB3 (Homo sapiens): relations recorded in curated interaction databases

HOXB3 interacts with BDNF (BioGRID) [PMID 1645620]; CREBBP (BioGRID/HPRD) [PMID 11585930]; DPP9 (BioGRID) [PMID 33961781]; EP300 (HPRD) [PMID 11585930]; FBLN5 (BioGRID) [PMID 33961781]; HMGB1 (BioGRID) [PMID 8890171]; MIPEP (BioGRID) [PMID 33961781]; NCK1 (IntAct) [PMID 12074588]; NCK2 (IntAct) [PMID 12074588]; NTF3 (BioGRID) [PMID 1645620]; PLCG1 (IntAct) [PMID 12074588]; PTX3 (BioGRID) [PMID 33961781]; SDHA (IntAct/BioGRID) [PMID 30021884]; SH2B1 (IntAct) [PMID 12074588]; SHC3 (IntAct) [PMID 12074588]; SORT1 (IntAct) [PMID 24355921].